Gene set: Increased Liver Glycogen Level MP:0010400
Species: Mus musculus
Database: Enrichr library MGI Mammalian Phenotype Level 4 2024
Set type: genes associated with a phenotype
Resource: http://www.informatics.jax.org/

Genes (28):
Pygl, Adra1b, Crebbp, Fgf21, Hsd11b1, Dnajc15, Grb10, Cthrc1, Tub, Afp, Gaa, Gsk3a, Phkb, Slc37a4, G6pc1, Gbe1, Eif2ak3, Ncoa3, Mlxipl, Lifr, Scg5, Atxn2, Gnmt, Gjb1, Agl,
Pnpla7, Cav1, Lepr
